OR51E2 (Homo sapiens): relations recorded in MSigDB transcription factor motif sets

OR51E2 has its expression controlled by ETS2; STAT5A.